Organism: Mus musculus
Source: miEAA, GO Annotations indirect mature

microRNAs (13):
mmu-miR-3089-5p, mmu-miR-804, mmu-miR-539-3p, mmu-miR-1195, mmu-miR-759, mmu-miR-34b-5p, mmu-miR-381-3p, mmu-miR-3082-5p, mmu-miR-301b-3p, mmu-miR-376a-3p, mmu-miR-706, mmu-miR-665-3p, mmu-miR-539-5p

microRNA set: translesion synthesis (GO:0019985)
